pwp2p-containing subcomplex of 90s preribosome
Homo sapiens, Harmonizome dataset COMPARTMENTS Text-mining Protein Localization Evidence Scores

A protein complex that forms a subcomplex of the 90S preribosome and can interact directly with the 5' External Transcribed Spacer (ETS) of the full length pre-rRNA transcript. In S. cerevisiae, it sediments at 25-30 S and is composed of Pwp2p, Dip2p, Utp21p, Utp13p, Utp18p, and Utp6p. (Gene Ontology, GO_0034388)

Set type: cellular component
Association: protein-cellular component associations from automated text-mining of biomedical literature
Measurement: association by text-mining

Genes (17):
- UTP18 (UTP18 small subunit processome component)
- UTP6 (UTP6 small subunit processome component)
- DCAF13 (DDB1 and CUL4 associated factor 13)
- NOL10 (nucleolar protein 10)
- RRP36 (ribosomal RNA processing 36)
- PWP1 (PWP1 homolog, endonuclein)
- WDR43 (WD repeat domain 43)
- TBL3 (transducin beta like 3)
- UTP15 (UTP15 small subunit processome component)
- WDR46 (WD repeat domain 46)
- UTP20 (UTP20 small subunit processome component)
- UTP4 (UTP4 small subunit processome component)
- BMS1 (BMS1 ribosome biogenesis factor)
- PDCD11 (programmed cell death 11)
- XRN2 (5'-3' exoribonuclease 2)
- GAL (galanin and GMAP prepropeptide)
- TNF (tumor necrosis factor)
